# WAY-344231

Organism: Homo sapiens
Source: Probes & Drugs

Targets (7):
- RORC (RAR related orphan receptor C): biochemical pActivity 4.45
- KDM4E (lysine demethylase 4E): biochemical pActivity 4.55
- HPGD (15-hydroxyprostaglandin dehydrogenase): biochemical pActivity 4.65
- AMPC: biochemical pActivity 5.0
- ALDH1A1 (aldehyde dehydrogenase 1 family member A1): biochemical pActivity 4.4
- LMNA (lamin A/C): biochemical pActivity 4.85
- MAPT (microtubule associated protein tau): biochemical pActivity 4.75
